Keratoglobus
Homo sapiens, DisGeNET, all sources

UMLS: C3887531
Class: Anatomical Abnormality

Score 0.1 to 0.3 (7):
- COL1A1 (collagen type I alpha 1 chain)
- COL5A1 (collagen type V alpha 1 chain)
- COL5A2 (collagen type V alpha 2 chain)
- PRDM5 (PR/SET domain 5)
- PIEZO2 (piezo type mechanosensitive ion channel component 2)
- SLC2A10 (solute carrier family 2 member 10)
- ZNF469 (zinc finger protein 469)

Score below 0.1, mostly text-mined (2):
COL8A1, COL8A2
